Transcription factor: GRHL1 (grainyhead like transcription factor 1)
Species: Homo sapiens
Database: ChEA3 tissue library, all tissues
Content: genes co-expressed with the factor in samples of this tissue

Co-expressed genes (300):
ISL1, NECTIN4, OVOL1, CERS3, LYPD3, GRHL3, ZNF750, AC007389.1, TMEM40, IVL, NCCRP1, CRYBG2, DLX3, DSP, PGLYRP3, IL36RN, TGM1, ABCA12, SBSN, KRT16, SULT2B1, RP11-2C24.5, GJB6, KRTDAP, SPRR2D,
DMKN, PPL, LCE2D, SPRR2E, RP1-20N18.10, CDSN, SPINK5, SPRR2G, TMPRSS13, TRIM29, LGALS7B, LCE6A, PERP, LCE3D, DSC3, KLK7, RAB25, PLA2G2F, A2ML1, SPRR1B, LCE1A, SLC10A6, CRCT1, SACK1C, LCE1C,
LCE1B, DSG1, ESRP1, LCE2B, PROM2, LY6G6C, LCE2C, ASPRV1, CALML5, KPRP, CAPNS2, RNF39, SERPINB13, ALOX12B, SDR9C7, WFDC5, LCE1F, SP6, SERPINB12, GSDMA, EPS8L1, TFAP2C, PLA2G4E, GJB2, KRT1,
LY6D, DSG3, BEND2, SPRR2B, SCGB1C1, DSC1, SACK1B, SPRR2A, PPBPP2, KPLCE, RP11-578F21.9, CARD18, ALOXE3, AC108448.2, KRT6C, TP63, S100A7, PKP1, SPRR1A, PLA2G4D, SCGB1C2, TINCR, SERPINA12, RP11-1180F24.1, ACRBP,
ELOVL7, MAB21L4, GSTA6P, GP6, DUOXA1, PF4V1, SLURP1, RP11-544M22.13, ZNF185, DSC2, CABP5, EHF, GRHL2, LORICRIN, LCE3E, OCLN, BNIPL, RALGPS1, LGALS7, CASP14, TREML1, PGLYRP4, POF1B, JUP, KRT6A,
RNASE7, DDX11L9, PSAPL1, MAP3K7CL, DAPP1, GSDMC, IRF6, MPIG6B, NAT8B, DENND2C, FLG2, ANGPT4, NT5C3A, BPIFC, TRIM40, KRT14, CNFN, MUC15, SMIM5, ACP7, CGB3, FLG, RAB27B, LGALSL, SCEL,
KLK13, PRSS22, PKP3, C6orf132, TACSTD2, KRT23, ALDH3B2, XAGE3, BARX2, LAD1, NCOA2, CWH43, CTC-518B2.8, PLA2G4F, WHAMMP2, SDR16C5, SH3BGRL2, ANKRD55, EVPL, GLTP, GPR32, ALOX12, TGM3, AQP10, LY6G6F,
LYPD5, ACKR2, TMPRSS11D, RP11-757C15.4, RHCG, PTP4A2P2, RP11-142C4.4, XKRX, ENDOU, PRSS8, ANXA8L1, TUBB1, PF4, TRPV3, KRT15, KRT10, IQANK1, KRT6B, NIPAL1, RP11-508N22.9, LSMEM1, NCBP2L, RUFY1, GP9, KRT77,
DDX11L1, CST6, KRT78, DDX11L2, MFAP3L, PTCRA, CLEC1B, IL36G, PDRG1, CXCR2P1, CYP4Z1, PPP1R13L, LIMS3, DDX11L10, F11R, CLDN4, AKAP19, PPBP, ENKUR, KIF28P, PAGE4, CAVIN2, ADGRF4, SEC14L6, SFN,
RNF223, PI3, GJB4, EPN3, KLK10, NLRP2, AQP3, VGLL1, IFFO2, CMTM5, THEM5, CDH1, RGS18, S100A14, GJB5, CSTA, LCE2A, TRBV7-5, S100A7A, ATP6V1B1, DEFB103B, FOXN1, PGF, FAXDC2, DCD,
ESRP2, SPDYC, AADACL2, FRMD3, E2F6P4, CGB8, DEFB103A, SIGLEC6, PRR9, SLC7A2, CLCA2, EMP2, LIMS1, SPX, PTPN3, KLK5, GRB14, TUFT1, FAM25A, TMPRSS11E, MMD, PRRG4, EZR, GLYATL1P1, SDC1,
MYO5B, DEFB4A, CLIP1, GRAMD2A, SH3TC2, PLPPR5, CA13, ATP6V1C2, ZNF561, H2AC6, RP11-5A19.5, FAM201B, AADACL3, METTL21EP, PRSS27, BICDL2, TGM5, DUOX1, IL37, RP11-142C4.5, ERVFRD-1, FO538757.2, SACK1F, KLF5, CDC42BPG
